# INITIAL PURSUIT ACCELERATION IN PSYCHOTIC DISORDERS

Organism: Homo sapiens
Source: Enrichr library GWAS Catalog 2025
Set type: genes mapped to variants associated with a trait
Resource: https://www.ebi.ac.uk/gwas

Genes (12):
ARHGEF10L, ARL4C, CABLES1, CCDC175, IPO8, LMO7, LTN1, PCDH12, PLCB4, RPN2, STX2, ZNF740
